Cell type: Stem cells, Brain
Species: Mus musculus
Database: singleCellBase
Subtypes: Mesenchymal stem cells; Roof plate like stem cells
Papers: Childhood cerebellar tumours mirror conserved fetal transcriptional programs
Tissue: Brain

Markers, PMID 31043743 (1):
Prrx2

Markers, PMID 31043743 (1):
Prrx2

Markers, PMID 31043743 (3):
- Bmp7 (bone morphogenetic protein 7)
- Lmx1a (LIM homeobox transcription factor 1 alpha)
- Msx1 (msh homeobox 1)

Markers, PMID 31043743 (3):
Lmx1a Msx1 Bmp7
